# positive regulation of glutamate receptor signaling pathway

Organism: Rattus norvegicus
Source: Gene Ontology annotations
Aspect: biological process
Evidence codes: IEA electronic annotation; IGI genetic interaction; IMP mutant phenotype; ISO sequence orthology; ISS sequence or structural similarity

Any process that activates or increases the frequency, rate or extent of glutamate receptor signaling pathway.

Genes annotated directly (12):
- Nlgn3 (neuroligin 3): involved in, ISS; ISO
- Adrb2 (adrenoceptor beta 2): involved in, ISO
- Ifngr2 (interferon gamma receptor 2): acts upstream of, IGI with Ifng, UniProtKB:Q6P6T3 (occurs in neuron; occurs in substantia gelatinosa; occurs in microglial cell) PMID:27094552
- Necab2 (N-terminal EF-hand calcium binding protein 2): involved in, IEA; ISO
- Ccl2 (C-C motif chemokine ligand 2): acts upstream of, IGI with Ccr2, Ifng (occurs in neuron; occurs in substantia gelatinosa) PMID:27094552
- Shank3 (SH3 and multiple ankyrin repeat domains 3): involved in, IMP PMID:21795692; IEA; ISO; ISS (occurs in hippocampal neuron) PMID:21795692
- Ephb2 (Eph receptor B2): involved in, IEA; ISO
- Folh1 (folate hydrolase 1): acts upstream of, ISO
- Ifng (interferon gamma): acts upstream of, IGI with Ifngr2, UniProtKB:Q6P6T3 (occurs in neuron; occurs in substantia gelatinosa; occurs in microglial cell) PMID:27094552
- Ccr2 (C-C motif chemokine receptor 2): acts upstream of, IGI with Ifng, Ccl2 (occurs in neuron; occurs in substantia gelatinosa) PMID:27094552
- Prnp (prion protein): involved in, IEA; ISO
- Unc13a (unc-13 homolog A): involved in, ISO

Identifier: GO:1900451
Synonyms: activation of glutamate signaling pathway; activation of glutamate signalling pathway; positive regulation of glutamate signaling pathway; positive regulation of glutamate signalling pathway; up regulation of glutamate receptor signaling pathway; up regulation of glutamate signaling pathway
Parent terms: is a positive regulation of signal transduction; is a regulation of glutamate receptor signaling pathway
Regulates: positively regulates glutamate receptor signaling pathway
